Organism: Mus musculus (genes given as human orthologs)
Source: Harmonizome dataset MPO Gene-Phenotype Associations
Set type: phenotype
Association: gene-phenotype associations from phenotyping studies of knockout mice
Measurement: association by various assays depending on phenotype

Genes (32):
RBPJ TFAP2B EDNRA ATE1 PCSK5 GPC3 NRARP DLL4 PTGS2 HPGD PTGER4 AIP SMARCA4 HIF1A ARID3B ARNT MYH11 LEF1 MAP3K7 VEGFA TBX4 PTPRB SLCO2A1 FLNA RIPPLY3
MIB1 ARHGEF15 NUMB FOXC1 ANGPT2 CACNA1C AHR

Gene list: abnormal vascular regression
premature regression or persistence of vessels programmed to regress and/or loss of vessels not programmed to regress (Mammalian Phenotype Ontology, MP_0000364)
Link: http://www.informatics.jax.org/searches/Phat.cgi?id=MP:0000364
